# phosphatidylinositol-4,5-bisphosphate phospholipase C activity

Organism: Xenopus laevis
Source: Gene Ontology annotations
Aspect: molecular function
Evidence codes: IEA electronic annotation

Catalysis of the reaction: a 1,2-diacyl-sn-glycero-3-phospho-(1D-myo-inositol-4,5-bisphosphate) + H2O = 1D-myo-inositol 1,4,5-trisphosphate + a 1,2-diacyl-sn-glycerol + H+.

Genes annotated directly: enables, IEA (18):
plcd4.S, plcb2.L, plcg1.S, plcd1.L, plcd1.S, plcd3.S, plcl1.L, plch2.S, plce1.L, plcd4.L, plcb4.S, plcg1.L, plcd3.L, plcg2.L, plcb4.L, plcb3.L, plcl1.S, plch1.L

Identifier: GO:0004435
Synonyms: 1-phosphatidylinositol-4,5-bisphosphate phosphodiesterase activity; phosphatidylinositol-4,5-bisphosphate phospholipase C-type activity
Parent terms: is a C-type glycerophospholipase activity
